# emetine hypersensitive

Organism: Caenorhabditis elegans
Source: WormBase phenotype annotations

Animals respond to emetine at a lower concentration or a shorter exposure compared to control animals.

Genes whose perturbation gives this phenotype (2):
- bus-16: (allele) WBPaper00026735
- bus-18 (Lysophosphatidylinositol acyltransferase 10): (allele) WBPaper00026735

Identifier: WBPhenotype:0001419
Parent terms: is a drug hypersensitive; is a chemical hypersensitive
